Organism: Homo sapiens
Source: DisGeNET, all sources
Class: Neoplastic Process

Score 0.1 to 0.3 (167):
APC, SHROOM2, ATF1, BMP4, BMP5, BRCA2, KLF5, MYRF, TMEM258, CCND2, CDH1, CDH3, CHD1, COL4A2, CYP17A1, DOCK3, LPAR1, EDN1, EPHA5, ETV6, FEN1, FGFR2, FKBP5, GATA3, GBA1LP,
GNAS, HLA-B, HLA-F, KCNH1, KRT8, LAMA5, LAMC1, LRP1, LSAMP, SMAD3, SMAD6, SMAD7, SMAD9, MMP2, MTX1, DRG1, NOS1, NOTCH4, GPR143, PIK3CA, POU5F1B, RAD51B, RNF4, ATXN2, SLCO2A1,
SLC22A3, TBX3, HNF1B, TCF7L2, TP53, TRPC6, MZF1, TFEB, CUBN, SYMPK, FAM193A, RNGTT, HERC2, FADS2, GARRE1, SH2B3, ACTR1B, FRY, CLEC3A, POLD3, SCAF8, RALY, PCNX1, PLCH1, MYO16,
MACF1, CHRDL2, PNKD, LRIG1, ZBTB20, GREM1, OR1J2, BABAM1, LIMA1, TDP2, WWOX, RTEL1, ERAP1, L1TD1, TET2, TTC22, GPATCH1, PLEKHG6, ACOXL, CFAP44, MYNN, GNG12, EIF4ENIF1, ZMIZ1, PREX1,
DIP2B, ELOVL5, TMBIM1, NXN, HHIP, TNS3, CRTC3, BAALC, BICC1, KCNIP4, SBF2, CABLES2, TMTC1, USHBP1, DRC8, UTP23, ACTRT3, SPSB2, TUBA1C, TOX2, SLC22A16, RHPN2, TANC1, TENM3-AS1, BOC,
BTBD9, SLC25A26, POU2AF3, PIGU, PPP1R21, RIPOR3, VTI1A, CBLN2, NEK10, ZNF827, DENND5B, RETREG3, HSPA12A, ZMIZ1-AS1, MAMSTR, FAM182A, DCBLD1, POU2AF2, FMN1, ECT2L, SLC6A18, COLCA1, LINC00511, LINC01121, CASC8,
CDKN2B-AS1, MZF1-AS1, TMEM238L, BAALC-AS1, RTEL1-TNFRSF6B, PCAT1, LINC00446, OBI1-AS1, PITX1-AS1, TMEM220-AS1, CCAT2, CRTC3-AS1, LINC01475, LINC01500, CCND2-AS1, LRP1-AS, LINC01173

Score below 0.1, mostly text-mined (6):
CCND1, ERBB2, RTN1, ZFYVE9, RTN4, SPECC1

Disease: Malignant neoplasm of large intestine
UMLS: C0346629
